Organism: Danio rerio
Source: FishEnrichr library GO Biological Process GeneRIF
Set type: genes linked to the term through PubMed papers that mention both

Genes (12):
- 192346
- bdh2 (3-hydroxybutyrate dehydrogenase 2)
- crebbp
- gata5 (GATA binding protein 5)
- ghra (growth hormone receptor a)
- ghrb (growth hormone receptor b)
- mkks (MKKS centrosomal shuttling protein)
- nup62l (nucleoporin 62 like)
- rangrf (RAN guanine nucleotide release factor)
- smarcc1a (SWI/SNF related BAF chromatin remodeling complex subunit C1a)
- sox2 (SRY-box transcription factor 2)
- yap1 (Yes1 associated transcriptional regulator)

Set: protein import into nucleus (GO:0006606)
